transferase complex, transferring phosphorus-containing groups
Homo sapiens, Harmonizome dataset GO Cellular Component Annotations 2025

Link: http://amigo.geneontology.org/amigo/term/GO:0061695
Set type: cellular component
Association: gene-cellular component associations from curated gene annotations
Measurement: association by literature curation

Genes (9):
- NEK10 (NIMA related kinase 10)
- GMPPB (GDP-mannose pyrophosphorylase B)
- PKLR (pyruvate kinase L/R)
- GNPTG (N-acetylglucosamine-1-phosphate transferase subunit gamma)
- TERT (telomerase reverse transcriptase)
- PRPS1L1 (phosphoribosyl pyrophosphate synthetase 1 like 1)
- IGF1R (insulin like growth factor 1 receptor)
- MAP3K5 (mitogen-activated protein kinase kinase kinase 5)
- GMPPA (GDP-mannose pyrophosphorylase A)
